GO0046856 phosphatidylinositol dephosphorylation
Homo sapiens, miEAA, miRWalk GO mature

microRNAs (53):
hsa-miR-27b-3p hsa-miR-320a-3p hsa-miR-217-5p hsa-miR-23b-3p hsa-miR-15b-5p hsa-miR-155-5p hsa-miR-23a-3p hsa-miR-17-5p hsa-miR-181b-5p hsa-miR-193b-3p hsa-miR-19a-3p hsa-miR-378a-3p hsa-miR-22-3p hsa-miR-106b-5p hsa-miR-18a-5p hsa-miR-20a-5p hsa-miR-423-5p hsa-miR-125b-5p hsa-miR-34a-5p hsa-miR-519d-3p hsa-miR-32-5p hsa-miR-103a-3p hsa-miR-93-5p hsa-mir-106a hsa-miR-877-5p
hsa-miR-106b-3p hsa-miR-19b-3p hsa-miR-106a-5p hsa-miR-29a-3p hsa-miR-519a-3p hsa-miR-101-3p hsa-miR-494-3p hsa-miR-16-5p hsa-miR-484 hsa-miR-141-3p hsa-miR-26a-5p hsa-miR-519c-3p hsa-miR-216a-5p hsa-miR-21-5p hsa-miR-222-3p hsa-mir-106b hsa-miR-221-3p hsa-miR-1301-3p hsa-miR-181a-5p hsa-miR-92a-3p hsa-miR-324-3p hsa-miR-107 hsa-miR-26b-5p hsa-miR-29b-3p hsa-miR-425-5p
hsa-miR-214-3p hsa-miR-144-3p hsa-miR-10a-5p
